microRNA set: protein phosphatase 2B binding (GO:0030346)
Species: Rattus norvegicus
Database: miEAA, GO Annotations indirect mature

microRNAs (3):
rno-miR-290, rno-miR-499-5p, rno-miR-1-3p
